Set: PMC7803292 F15
Species: Homo sapiens
Database: Enrichr library PFOCR Pathways 2023
Study: PMC7803292
Set type: genes read from a pathway figure of a published paper
Resource: https://pfocr.wikipathways.org/

Genes (13):
- CDH1 (cadherin 1)
- CDK4 (cyclin dependent kinase 4)
- E2F1 (E2F transcription factor 1)
- KLF3 (KLF transcription factor 3)
- KLF8 (KLF transcription factor 8)
- KRAS (KRas proto-oncogene, GTPase)
- MAL2 (mal, T cell differentiation protein 2)
- MDM2 (MDM2 proto-oncogene)
- MMP9 (matrix metallopeptidase 9)
- MTOR (mechanistic target of rapamycin kinase)
- PLP2 (proteolipid protein 2)
- PTPN12 (protein tyrosine phosphatase non-receptor type 12)
- TPD52 (tumor protein D52)
